# abnormal spinal nerve morphology

Organism: Mus musculus
Source: Mouse Genome Informatics, Mammalian Phenotype annotations of single-gene genotypes

any structural anomaly of the any of the 31 paired peripheral nerves formed by the union of the dorsal and ventral spinal roots from each spinal cord segment

Genes whose perturbation gives this phenotype (32):
- Alpl (alkaline phosphatase, liver/bone/kidney): Alpl<tm1Jlm>/Alpl<tm1Jlm> PMID:9056646
- Cacna2d2 (calcium channel, voltage-dependent, alpha 2/delta subunit 2): Cacna2d2<du>/Cacna2d2<du> PMID:4177347
- Chn1 (chimerin 1): Chn1<Gt714Lex>/Chn1<Gt714Lex> PMID:17785183
- Dll1 (delta like canonical Notch ligand 1): Dll1<tm1Gos>/Dll1<tm1Gos> PMID:9109488
- Dll3 (delta like canonical Notch ligand 3): Dll3<pu>/Dll3<pu> PMID:9662403; Dll3<tm1Rbe>/Dll3<tm1Rbe> PMID:11923214
- Dst (dystonin): Dst<dt-23Rbrc>/Dst<dt-23Rbrc> PMID:27693510
- Erbb3 (erb-b2 receptor tyrosine kinase 3): Erbb3<m3329Ddg>/Erbb3<m3329Ddg>; Erbb3<m3329Ddg>/Erbb3<tm1Gne>
- Gdnf (glial cell line derived neurotrophic factor): Gdnf<tm1Rosl>/Gdnf<tm1Rosl> PMID:12372284
- Gfra1 (glial cell line derived neurotrophic factor family receptor alpha 1): Gfra1<tm1Rosl>/Gfra1<tm1Rosl> PMID:9697851; Gfra1<tm1Rosl>/Gfra1<tm1Rosl> PMID:12372284
- Glrb (glycine receptor, beta subunit): Glrb<spa>/Glrb<spa> PMID:4323808
- Hgs (HGF-regulated tyrosine kinase substrate): Hgs<tn>/Hgs<tn> PMID:6024256
- Hoxa10 (homeobox A10): Hoxa10<tm1Ipc>/Hoxa10<tm1Ipc> PMID:7667266
- Hoxb8 (homeobox B8): Hoxb8<tm1.1Jdes>/Hoxb8<+> PMID:10559485
- Hoxd10 (homeobox D10): Hoxd10<tm1Mrc>/Hoxd10<tm1Mrc> PMID:9409668
- Hoxd3 (homeobox D3): Hoxd3<tm1Mrc>/Hoxd3<tm1Mrc> PMID:7910549
- Large1 (LARGE xylosyl- and glucuronyltransferase 1): Large1<myd>/Large1<myd> PMID:647395
- m3140Ddg: m3140Ddg/m3140Ddg PMID:20410128
- Mecom (MDS1 and EVI1 complex locus): Mecom<tm1Mmor>/Mecom<tm1Mmor> PMID:9256345
- Megf8 (multiple EGF-like-domains 8): Megf8<m687Ddg>/Megf8<m687Ddg> PMID:20410128; Megf8<tm1.1Ddg>/Megf8<tm1.1Ddg> PMID:24052814
- Nrarp (Notch-regulated ankyrin repeat protein): Nrarp<tm1Grid>/Nrarp<tm1Grid> PMID:21998026
- Nrg1 (neuregulin 1): Nrg1<tm1Lwr>/Nrg1<tm1Lwr> PMID:10707974
- Nrp1 (neuropilin 1): Nrp1<tm1Ddg>/Nrp1<tm1Ddg> PMID:12852851; Nrp1<tm2.1Ddg>/Nrp1<tm2.1Ddg> PMID:12852851; Nrp1<tm1Hfu>/Nrp1<tm1Hfu> PMID:15814794
- Plxna4 (plexin A4): Plxna4<tm1Hfu>/Plxna4<tm1Hfu> PMID:15814794; Plxna4<tm1Hfu>/Plxna4<+> PMID:15814794
- Rnd3 (Rho family GTPase 3): Rnd3<Gt(OST364657)Lex>/Rnd3<Gt(OST364657)Lex> PMID:21552537
- Sema3a (sema domain, immunoglobulin domain (Ig), short basic domain, secreted, (semaphorin) 3A): Sema3a<tm1.1Tyag>/Sema3a<tm1.1Tyag> PMID:9331345
- Smad1 (SMAD family member 1): Smad1<tm1Rjle>/Smad1<+> PMID:15899870
- Sox10 (SRY (sex determining region Y)-box 10): Sox10<Dom>/Sox10<Dom> PMID:11156606
- Tbx18 (T-box18): Tbx18<tm1Akis>/Tbx18<tm1Akis> PMID:15155583; Tbx18<tm1.1Akis>/Tbx18<tm1.1Akis> PMID:15155583
- Uncx (UNC homeobox): Uncx<tm1Pgr>/Uncx<tm1Pgr> PMID:10804168
- Usp14 (ubiquitin specific peptidase 14): Usp14<ax-J>/Usp14<ax-J> PMID:5855800
- Vcl (vinculin): Vcl<tm1Eda>/Vcl<tm1Eda> PMID:9486805
- Vps54 (VPS54 GARP complex subunit): Vps54<wr>/Vps54<wr> PMID:4120487

Further genes annotated to more specific terms (77):
- Cpeb4 (cytoplasmic polyadenylation element binding protein 4)
- Dock3 (dedicator of cyto-kinesis 3)
- Cox6a1 (cytochrome c oxidase subunit 6A1)
- Ndrg1 (N-myc downstream regulated gene 1)
- Nrdc (nardilysin convertase)
- Nefl (neurofilament, light polypeptide)
- Slc5a3 (solute carrier family 5 (inositol transporters), member 3)
- Psap (prosaposin)
- Folh1 (folate hydrolase 1)
- Gabbr1 (gamma-aminobutyric acid type B receptor subunit 1)
- Lpar1 (lysophosphatidic acid receptor 1)
- Atp2b1 (ATPase, Ca++ transporting, plasma membrane 1)
- Lrp4 (low density lipoprotein receptor-related protein 4)
- Stac3 (SH3 and cysteine rich domain 3)
- Ntn1 (netrin 1)
- Opa1 (OPA1, mitochondrial dynamin like GTPase)
- Adgrg6 (adhesion G protein-coupled receptor G6)
- Mycbp2 (MYC binding protein 2, E3 ubiquitin protein ligase)
- Cux2 (cut-like homeobox 2)
- Cd86 (CD86 antigen)
- Rab18 (RAB18, member RAS oncogene family)
- Ngf (nerve growth factor)
- Serpine2 (serine (or cysteine) peptidase inhibitor, clade E, member 2)
- Gan (giant axonal neuropathy)
- Mtmr2 (myotubularin related protein 2)
- Lpin1 (lipin 1)
- Slc12a6 (solute carrier family 12, member 6)
- Etv1 (ets variant 1)
- Sbf1 (SET binding factor 1)
- Cacna1s (calcium channel, voltage-dependent, L type, alpha 1S subunit)
- Fig4 (FIG4 phosphoinositide 5-phosphatase)
- Clp1 (CLP1, cleavage and polyadenylation factor I subunit)
- Rrm2b (ribonucleotide reductase M2 B (TP53 inducible))
- Als2 (alsin Rho guanine nucleotide exchange factor)
- Scn8a (sodium channel, voltage-gated, type VIII, alpha)
- Ebf2 (early B cell factor 2)
- Clip3 (CAP-GLY domain containing linker protein 3)
- Pla2g6 (phospholipase A2, group VI)
- Nefm (neurofilament, medium polypeptide)
- Hspb8 (heat shock protein family B (small) member 8)
- Erbb2 (erb-b2 receptor tyrosine kinase 2)
- Agtpbp1 (ATP/GTP binding protein 1)
- Lmna (lamin A)
- Rhot1 (ras homolog family member T1)
- Lbx1 (ladybird homeobox 1)
- Cfap276 (cilia and flagella associated protein 276)
- Pcdha9 (protocadherin alpha 9)
- Lgi4 (leucine-rich repeat LGI family, member 4)
- Lmnb1 (lamin B1)
- Nefh (neurofilament, heavy polypeptide)
- Chrng (cholinergic receptor, nicotinic, gamma polypeptide)
- Lama4 (laminin, alpha 4)
- Scyl1 (SCY1-like 1 (S. cerevisiae))
- Galc (galactosylceramidase)
- Unc5c (unc-5 netrin receptor C)
- Nfasc (neurofascin)
- Chat (choline O-acetyltransferase)
- Pou3f1 (POU domain, class 3, transcription factor 1)
- Bax (BCL2-associated X protein)
- Sptbn4 (spectrin beta, non-erythrocytic 4)
- Tbce (tubulin-specific chaperone E)
- Runx3 (runt related transcription factor 3)
- Ngfr (nerve growth factor receptor (TNFR superfamily, member 16))
- Dhtkd1 (dehydrogenase E1 and transketolase domain containing 1)
- Srrm4 (serine/arginine repetitive matrix 4)
- Musk (muscle, skeletal, receptor tyrosine kinase)
- Aire (autoimmune regulator)
- Ednrb (endothelin receptor type B)
- Apoe (apolipoprotein E)
- Stmn2 (stathmin-like 2)
- Ecel1 (endothelin converting enzyme-like 1)
- Egr2 (early growth response 2)
- Gars1 (glycyl-tRNA synthetase 1)
- Vegfa (vascular endothelial growth factor A)
- Mpz (myelin protein zero)
- Mdga2 (MAM domain containing glycosylphosphatidylinositol anchor 2)
- Scarb2 (scavenger receptor class B, member 2)

Identifier: MP:0001077
Parent terms: is a abnormal somatic nervous system morphology
Child terms with annotated genes: abnormal phrenic nerve morphology (25); abnormal sciatic nerve morphology (46); abnormal ventral spinal root morphology (19); abnormal dorsal spinal root morphology (8)
